# negative regulation of inflammatory response to antigenic stimulus

Organism: Homo sapiens
Source: Gene Ontology annotations
Aspect: biological process
Evidence codes: IDA direct assay; IEA electronic annotation; IMP mutant phenotype; ISS sequence or structural similarity; TAS traceable author statement

Any process that stops, prevents, or reduces the frequency, rate, or extent of an inflammatory response to an antigenic stimulus.

Genes annotated directly (9):
- HLA-DRB1 (major histocompatibility complex, class II, DR beta 1): involved in, IDA (occurs in metanephric glomerulus) PMID:18039812
- MIR105-1 (microRNA 105-1): acts upstream of, IMP (occurs in gingival epithelial cell) PMID:19509287
- MIR19A (microRNA 19a): acts upstream of, IDA (occurs in synovial cell; occurs in layer of synovial tissue; occurs in knee joint) PMID:22105995
- MIR19B1 (microRNA 19b-1): acts upstream of, IDA (occurs in synovial cell; occurs in layer of synovial tissue; occurs in knee joint) PMID:22105995
- MKRN2 (makorin ring finger protein 2): involved in, ISS; IEA
- NLRP6 (NLR family pyrin domain containing 6): involved in, IEA
- PSMA1 (proteasome 20S subunit alpha 1): involved in, IEA
- PSMB4 (proteasome 20S subunit beta 4): involved in, IEA
- TREM2 (triggering receptor expressed on myeloid cells 2): involved in, ISS (part of cellular response to lipopolysaccharide; occurs in microglial cell); IEA

Genes annotated directly: involved in, TAS; IEA (10):
FGR, FYN, HCK, LYN, PRKAR1A, PRKAR1B, PRKAR2A, PRKAR2B, SRC, YES1

Genes annotated directly: involved in, TAS (7):
FURIN, GNAS, MAPK14, PLCG1, PLK2, RHBDF2, SYK

Further genes annotated to more specific terms (5):
- NPY5R (neuropeptide Y receptor Y5)
- MIR302E (microRNA 302e)
- NPY (neuropeptide Y)
- SELENOS (selenoprotein S)
- FCGR2B (Fc gamma receptor IIb)

Identifier: GO:0002862
Synonyms: down regulation of inflammatory response to antigenic stimulus; down-regulation of inflammatory response to antigenic stimulus; downregulation of inflammatory response to antigenic stimulus
Parent terms: is a regulation of inflammatory response to antigenic stimulus; is a negative regulation of inflammatory response; is a negative regulation of immune response
Regulates: negatively regulates inflammatory response to antigenic stimulus
Child terms with annotated genes: negative regulation of acute inflammatory response to antigenic stimulus (5)
